microRNA set: enucleate erythrocyte differentiation (GO:0043353)
Species: Mus musculus
Database: miEAA, GO Annotations indirect mature

microRNAs (48):
- mmu-miR-690
- mmu-miR-665-3p
- mmu-miR-466l-3p
- mmu-miR-410-3p
- mmu-miR-759
- mmu-miR-335-5p
- mmu-miR-24-3p
- mmu-miR-804
- mmu-miR-3082-5p
- mmu-miR-467f
- mmu-miR-1195
- mmu-miR-340-5p
- mmu-miR-362-5p
- mmu-miR-301b-3p
- mmu-miR-34c-5p
- mmu-miR-298-5p
- mmu-miR-186-5p
- mmu-miR-5135
- mmu-miR-1946b
- mmu-miR-181a-5p
- mmu-miR-339-5p
- mmu-miR-344d-3p
- mmu-miR-709
- mmu-miR-139-5p
- mmu-miR-1897-5p
- mmu-miR-34a-5p
- mmu-miR-3089-5p
- mmu-miR-511-5p
- mmu-miR-669f-3p
- mmu-miR-1946a
- mmu-miR-10b-5p
- mmu-miR-706
- mmu-miR-1199-5p
- mmu-miR-19b-3p
- mmu-miR-129-5p
- mmu-miR-206-3p
- mmu-miR-532-5p
- mmu-miR-7a-5p
- mmu-miR-344e-3p
- mmu-miR-449a-5p
- mmu-miR-546
- mmu-miR-466f-3p
- mmu-miR-10a-5p
- mmu-miR-449c-5p
- mmu-miR-449b
- mmu-miR-17-5p
- mmu-miR-34b-5p
- mmu-miR-3074-5p
